Organism: Canis lupus familiaris
Source: Gene Ontology annotations
Aspect: molecular function
Evidence codes: IEA electronic annotation

Genes annotated directly (3):
- MOCOS: enables, IEA
- MTARC1 (mitochondrial amidoxime reducing component 1): enables, IEA
- SUOX (sulfite oxidase): enables, IEA

GO term: molybdenum ion binding
Binding to a molybdenum ion (Mo).
Identifier: GO:0030151
Synonyms: Mo ion binding; molybdenum binding
Parent terms: is a transition metal ion binding
